# Human adenovirus 31 DBP protein (gene: DBP)

Organism: Homo sapiens
Source: Enrichr library Virus-Host PPI P-HIPSTer 2020
Set type: human proteins that interact, or are predicted to interact, with a virus or viral protein
Resource: http://phipster.org/

Genes (17):
APP, UBD, SFN, GRB2, YWHAQ, NPM1, EP300, YWHAE, CDK2, YWHAG, CTNNB1, YWHAB, CHERP, YWHAZ, YWHAH, BAG3, UBC
